# regulation of interleukin-1 beta production

Organism: Bos taurus
Source: Gene Ontology annotations
Aspect: biological process
Evidence codes: IEA electronic annotation; ISS sequence or structural similarity

Any process that modulates the frequency, rate, or extent of interleukin-1 beta production.

Genes annotated directly (2):
- ARG2 (arginase 2): involved in, IEA
- F2R (coagulation factor II thrombin receptor): involved in, ISS

Further genes annotated to more specific terms (40):
- AGER (advanced glycosylation end-product specific receptor)
- APOA1 (apolipoprotein A1)
- ARRB2 (arrestin beta 2)
- CASP1 (caspase 1)
- CCL3 (chemokine (C-C motif) ligand 3)
- CD36 (CD36 molecule (CD36 blood group))
- CLEC7A (C-type lectin domain containing 7A)
- CPTP (ceramide-1-phosphate transfer protein)
- EGR1 (early growth response 1)
- ELF4 (E74 like ETS transcription factor 4)
- F2RL1 (F2R like trypsin receptor 1)
- FZD5 (frizzled class receptor 5)
- GHRL (ghrelin and obestatin prepropeptide)
- GLTPD2 (glycolipid transfer protein domain containing 2)
- GSDMD (gasdermin D)
- HSPB1 (heat shock protein family B (small) member 1)
- IGF1 (insulin like growth factor 1)
- IL6 (interleukin 6)
- INAVA (innate immunity activator)
- JAK2 (Janus kinase 2)
- MEFV (MEFV innate immunity regulator, pyrin)
- MYD88 (MYD88 innate immune signal transduction adaptor)
- NLRC4 (NLR family CARD domain containing 4)
- NLRP1 (NLR family pyrin domain containing 1)
- NLRP3 (NLR family pyrin domain containing 3)
- NOD2 (nucleotide binding oligomerization domain containing 2)
- P2RX7 (purinergic receptor P2X 7)
- PML (PML nuclear body scaffold)
- PYCARD (PYD and CARD domain containing)
- RIPK2 (receptor interacting serine/threonine kinase 2)
- SERPINB1 (serpin family B member 1)
- STAT3 (signal transducer and activator of transcription 3)
- TLR4 (toll like receptor 4)
- TLR6 (toll like receptor 6)
- TLR8 (toll like receptor 8)
- TNFAIP3 (TNF alpha induced protein 3)
- TRIM16 (tripartite motif containing 16)
- USP50 (ubiquitin specific peptidase 50)
- WNT5A (Wnt family member 5A)
- ZC3H12A (zinc finger CCCH-type containing 12A)

Identifier: GO:0032651
Synonyms: regulation of IL-1 beta production
Parent terms: is a regulation of interleukin-1 production
Regulates: regulates interleukin-1 beta production
Child terms with annotated genes: negative regulation of interleukin-1 beta production (11); positive regulation of interleukin-1 beta production (29)
